Organism: Homo sapiens
Source: ChEA3 tissue library, lung
Content: genes co-expressed with the factor in samples of this tissue

Co-expressed genes (300):
HM13, SLC35F6, HTR1D, SLC3A2, AKR1B10P1, SLC1A5, BMERB1, SLC39A14, DCTN2, PPIB, IGDCC4, SQSTM1, MARS1, MEIS3, ABHD4, RUSC2, LARP6, IGFBP1, CDH2, BAX, ATG13, RBCK1, SLC43A1, AIFM2, EDA2R,
ATP5MC2, NR0B1, RABAC1, TCEA1P3, F2R, SLC16A13, FICD, PRAF2, SYVN1, SHISA5, OSGIN1, HKDC1, SRM, TDP2, NAGLU, CRELD2, NPIPB7, FKBP11, C12orf75, CLPTM1, ZNF469, CCDC184, ELK1, KRT83, DIPK1A,
F2RL2, RAB3IL1, C19orf12, ME1, EMP3, SLC25A38, PCED1B, CEBPG, ALDH1L2, FRG1CP, SMOX, PPP1R18, AL162151.3, SH3KBP1, SHISA4, VN1R48P, MAP2K5, SLC61A1, ZNF319, ELK2BP, EMC7, MED29, STRAP, IKBIP, MAFG,
CTD-2269E23.4, YIF1B, HCCS, CRELD1, CHAC1, CD99L2, GLI1, PTDSS1, NIPA2, USB1, GARS1, GLIPR1, G6PC3, MINPP1, CMTM3, P3H3, SLC38A12, RP11-404P21.8, AMIGO2, PDGFD, TVP23C-CDRT4, GOLT1B, MBTPS2, MRPL10, STIM1,
TMED7-TICAM2, TRIML2, PFN1, SLC35B1, NUCB1, SLC10A4, SLC35B4, TNFRSF8, RP11-49I11.2, SNPH, SEPHS2, PREB, TMEM115, CDR2L, SLC6A15, AGAP2, TGFB1, DLGAP4, ATG9A, LONP1, MAP2K6, TCEA1, GPI, SIGMAR1, AEN,
SDF2L1, CCPG1, SYT11, DERL2, SMPD1, SURF4, PAPPA, CSGALNACT1, NUDT18, DERL1, ALG12, CLDN11, SRXN1, PEDS1-UBE2V1, B4GALNT1, ARSL, PGD, ZBTB49, SPON2, ARPC4, UCHL1, ESYT1, DDX43P3, CD99, SSR3,
CD6, RBM42, PEPD, EFL1, SCAMP3, BDKRB1, KRT86, SEC13, MAP1LC3B, AC005838.2, ABCC1, ERCC1, SLC7A11, GLRX, LAG3, IKBKE, TMED9, SCARB1, GCNT3, COTL1, NRCAM, TEX264, NUCB2, TRIM16L, STT3A,
PACC1, AKT1S1, PLP2, HPS6, FAM20C, RASGEF1A, PDIA4, TMEM214, FZD2, RPN2, KDELR1, HOXC8, COMMD3-BMI1, ANO10, PSAT1, SLC38A7, MLLT11, ZNF777, LIME1, F7, SMIM43, SMKR1, ELOVL4, RCN3, IFI27L2,
APOBEC3C, TSPAN4, FOXL1, SLC4A2, TWIST2, RRAGA, GYG1, TRIM35, TRBC2, HS1BP3, CLGN, MUL1, CCL5, KIF3C, CD3G, PEMT, CSNK1G3, WSB2, SIT1, TIMP4, CNNM1, RNF167, USP11, MSANTD3, CBLL1,
TRIB3, KLC2, LCK, SNX17, RIC8A, DHRSX, ZYX, RP11-757O6.6, KCNG1, GNA12, SLC9B2, AKR1C3, TRIM16, MICU1, TSKU, FADS2, GRWD1, STK32B, MAMLD1, JOSD2, CTD-2319I12.3, NEK4P2, SPHK2, COL1A2, HTATIP2,
FKBP10, CDR2, SLC38A1, RP11-438J1.1, CLDN15, BOLA2, WIPI1, C1QTNF1, RNF187, MANBAL, KCTD15, ANXA6, HHEX, CXCR3, SEPTIN1, CRTAP, TNFRSF10B, IKBKG, PTPRCAP, PPP1R3F, RP13-16H11.9, CD3E, LOXL2, BCKDHA, UBE2Q2,
UQCRFS1P1, AVEN, DNAJC12, CD5, DOLK, PNMA1, APOBEC3H, TRAC, PFKP, ZNF668, PLOD1, KLHL18, DDIT3, HCN2, SH2D1A, RP1-130H16.18, MAP3K10, STAMBPL1, TRIM21, SELENOM, ABCB6, MYG1, TBL2, PDCD1, M6PR

Transcription factor: MSC (musculin)
